# GO0016239 positive regulation of macroautophagy

Organism: Mus musculus
Source: miEAA, miRWalk GO mature

microRNAs (13):
- mmu-miR-340-5p
- mmu-miR-93-5p
- mmu-miR-297a-5p
- mmu-miR-34a-5p
- mmu-miR-195a-5p
- mmu-miR-7b-5p
- mmu-miR-199a-5p
- mmu-miR-26a-5p
- mmu-miR-149-5p
- mmu-miR-30e-5p
- mmu-miR-449a-5p
- mmu-miR-9-5p
- mmu-miR-324-3p
